# MP_DECREASED_MAST_CELL_HISTAMINE_STORAGE

Organism: Mus musculus
Source: MSigDB 2026.2.Mm, Mammalian Phenotype Ontology

reduced amounts of histamine stored in mast cells

Members (6):
- Cd44 (CD44 antigen)
- Hdc (histidine decarboxylase)
- Ndst2 (N-deacetylase/N-sulfotransferase (heparan glucosaminyl) 2)
- Prss57 (serine protease 57)
- Ptgdr (prostaglandin D receptor)
- Ptgds (prostaglandin D2 synthase (brain))

Exact source: MP:0000362
